Organism: Homo sapiens
Source: Probes & Drugs

Targets (5):
- CHRNA4 (cholinergic receptor nicotinic alpha 4 subunit): biochemical pActivity 7.58
- CHRNA2 (cholinergic receptor nicotinic alpha 2 subunit): biochemical pActivity 9.19
- CHRNA3 (cholinergic receptor nicotinic alpha 3 subunit): biochemical pActivity 6.02
- CHRNB4 (cholinergic receptor nicotinic beta 4 subunit): biochemical pActivity 6.02
- CHRNB2 (cholinergic receptor nicotinic beta 2 subunit): biochemical pActivity 8.45

Compound: PD092547
